Organism: Rattus norvegicus
Source: Gene Ontology annotations
Aspect: molecular function
Evidence codes: IBA biological aspect of ancestor; IEA electronic annotation; ISO sequence orthology; ISS sequence or structural similarity

Genes annotated directly (3):
- Soat1: enables, IEA; ISS; IBA; ISO
- Soat2: enables, IEA; ISS; IBA; ISO
- Acat1 (acetyl-CoA acetyltransferase 1): enables, IEA; ISO

GO term: cholesterol O-acyltransferase activity
Catalysis of the reaction: acyl-CoA + cholesterol = a cholesterol ester + CoA.
Identifier: GO:0034736
Synonyms: acylcoenzyme A:cholesterol O-acyltransferase activity
Parent terms: is a sterol O-acyltransferase activity
